Compounds and their targets, Probes & Drugs
Organism: Homo sapiens
Each line gives the genes, then the name.

AURKB (biochemical pActivity 8.33); AURKA (biochemical pActivity 6.3) -> PD080895
AURKB (biochemical pActivity 8.35); AURKA (biochemical pActivity 6.38) -> PD080849
AURKB (biochemical pActivity 8.4); AURKA (biochemical pActivity 7.17) -> PD084404
AURKB (biochemical pActivity 8.43; cellular pActivity 6.53); AURKA (biochemical pActivity 8.4) -> PD083950
AURKB (biochemical pActivity 8.49; cellular pActivity 6.44); AURKA (biochemical pActivity 7.91) -> PD083548
AURKB (biochemical pActivity 8.52) -> PD083099
AURKB (biochemical pActivity 8.52); AURKA (biochemical pActivity 6.1) -> PD083510
AURKB (biochemical pActivity 8.52); AURKA (biochemical pActivity 6.78) -> PD082688
AURKB (biochemical pActivity 8.52); FLT3 (biochemical pActivity 6.39) -> PD081071
AURKB (biochemical pActivity 8.64); AURKA (biochemical pActivity 7.35) -> PD084957
AURKB (biochemical pActivity 8.66); AURKA (biochemical pActivity 7.54) -> PD083528
AURKB (biochemical pActivity 8.68); AURKA (biochemical pActivity 6.44) -> PD082436
AURKB (biochemical pActivity 8.7); AURKA (biochemical pActivity 7.54) -> PD083474
AURKB (biochemical pActivity 8.74); FLT3 (biochemical pActivity 7.5) -> PD082169
AURKB (biochemical pActivity 8.77); AURKA (biochemical pActivity 7.41) -> PD081678
AURKB (biochemical pActivity 8.82); AURKA (biochemical pActivity 7.38) -> PD082171
AURKB (biochemical pActivity 8.85); AURKA (biochemical pActivity 7.24) -> PD082063
AURKB (biochemical pActivity 9.0); AURKA (biochemical pActivity 6.96) -> PD081480
AURKB (biochemical pActivity 9.0); AURKA (biochemical pActivity 7.34) -> PD085244
AURKB (cellular pActivity 6.37); AURKA (cellular pActivity 7.92) -> PD082686
AURKB (inhibitor; biochemical pActivity 5.47); AURKC (biochemical pActivity 6.36); AURKA (inhibitor; biochemical pActivity 8.47; cellular pActivity 6.41) -> Aurora A inhibitor I
AURKB (inhibitor; biochemical pActivity 5.84); PIK3CD (inhibitor; biochemical pActivity 6.75) -> GSK1379730A
AURKB (inhibitor; biochemical pActivity 5.88); EIF2AK1 (inhibitor; biochemical pActivity 5.91); EIF2AK3 (biochemical pActivity 9.7; cellular pActivity 7.52) -> PERK-IN-2
AURKB (inhibitor; biochemical pActivity 6.85); AURKA (inhibitor; biochemical pActivity 9.4; drug target) -> TAS-119
AURKC (biochemical pActivity 7.85); AURKB (biochemical pActivity 7.38; cellular pActivity 6.18); AURKA (biochemical pActivity 6.84) -> PD081660
AVPR1A (agonist; biochemical pActivity 5.9; cellular pActivity 5.78); OXTR (agonist; biochemical pActivity 6.65; cellular pActivity 7.26); AVPR2 (agonist; biochemical pActivity 5.78; cellular pActivity 6.18) -> LIT-001
AVPR1A (agonist; biochemical pActivity 6.1; cellular pActivity 6.09); AVPR2 (agonist; biochemical pActivity 7.0; cellular pActivity 6.72) -> OPC-51803
AVPR1A (agonist; biochemical pActivity 6.3); AVPR2 (agonist; biochemical pActivity 7.1); OXTR (agonist; biochemical pActivity 8.8) -> [Phe3]OT
AVPR1A (antagonist; biochemical pActivity 4.85); AVPR2 (antagonist; biochemical pActivity 5.92) -> TOLVAPTAN
AVPR1A (antagonist; biochemical pActivity 6.7; cellular pActivity 6.77); OXTR (antagonist; biochemical pActivity 7.7; cellular pActivity 7.55) -> LS-192629
AVPR1A (antagonist; biochemical pActivity 6.8); OXTR (antagonist; biochemical pActivity 8.94) -> SSR126768A
AVPR1A (antagonist; biochemical pActivity 8.3; cellular pActivity 8.53); OXTR (biochemical pActivity 7.35); AVPR2 (antagonist; biochemical pActivity 9.44; cellular pActivity 8.59; drug target) -> CONIVAPTAN
AVPR1A (antagonist; biochemical pActivity 9.1); AVPR2 (antagonist; biochemical pActivity 8.15); AVPR1B (antagonist; biochemical pActivity 5.7) -> PD048891
AVPR1A (antagonist; biochemical pActivity 9.52) -> SRX246
AVPR1A (antagonist; cellular pActivity 8.9; drug target) -> SRX246
AVPR1A (antagonist; cellular pActivity 9.52) -> SRX-246
AVPR1A (biochemical pActivity 4.06); AVPR2 (biochemical pActivity 4.66) -> PD242161
AVPR1A (biochemical pActivity 4.13) -> PD217078
AVPR1A (biochemical pActivity 4.85); AVPR2 (biochemical pActivity 5.92) -> PD132435
AVPR1A (biochemical pActivity 6.35); AVPR2 (biochemical pActivity 7.16); AVPR1B (cellular pActivity 6.95) -> D[D-3-Pal2]AVP
